glycogen catabolic process
Aspergillus nidulans FGSC A4, Gene Ontology annotations

The chemical reactions and pathways resulting in the breakdown of glycogen, a polydisperse, highly branched glucan composed of chains of D-glucose residues.

Identifier: GO:0005980
Synonyms: glycogen breakdown; glycogen catabolism; glycogen degradation; glycogenolysis
Parent terms: is a glycogen metabolic process; is a glucan catabolic process
Child terms with annotated genes: glycophagy (6)
Aspect: biological process
Evidence codes: IBA biological aspect of ancestor; IEA electronic annotation

Genes annotated directly (2):
- ANIA_10060 (putative glycogen debranching enzyme Gdb1): involved in, IBA; IEA
- glpV (glycogen phosphorylase): involved in, IBA

Further genes annotated to more specific terms (6):
- ANIA_05463 (uncharacterized protein)
- atg12
- atg18
- atg2 (protein atg2)
- atg3
- hsv2
